GO0043068 positive regulation of programmed cell death
Rattus norvegicus, miEAA, miRWalk GO mature

microRNAs (1):
- rno-miR-208a-3p
